GO0005730 nucleolus
Homo sapiens, miEAA, miRWalk GO mature

microRNAs (339):
hsa-let-7a-3p, hsa-let-7a-5p, hsa-let-7b, hsa-let-7b-5p, hsa-let-7c, hsa-let-7c-5p, hsa-let-7d-5p, hsa-let-7e, hsa-let-7e-3p, hsa-let-7e-5p, hsa-let-7f-1-3p, hsa-let-7f-5p, hsa-let-7g, hsa-let-7g-5p, hsa-let-7i, hsa-let-7i-5p, hsa-miR-1-3p, hsa-miR-100-5p, hsa-miR-101-3p, hsa-miR-101-5p, hsa-miR-103a-3p, hsa-miR-106a-5p, hsa-miR-106b-3p, hsa-miR-106b-5p, hsa-miR-107,
hsa-miR-10a-3p, hsa-miR-10a-5p, hsa-miR-10b-5p, hsa-miR-1180-3p, hsa-miR-122-5p, hsa-miR-1224-3p, hsa-miR-1225-3p, hsa-miR-1225-5p, hsa-miR-1226-3p, hsa-miR-1227-3p, hsa-miR-1229-3p, hsa-miR-1236-3p, hsa-miR-1237-3p, hsa-miR-124-3p, hsa-miR-1245a, hsa-miR-1250-5p, hsa-miR-125a-3p, hsa-miR-125a-5p, hsa-miR-125b-2-3p, hsa-miR-125b-5p, hsa-miR-126-3p, hsa-miR-1260a, hsa-miR-1260b, hsa-miR-127-3p, hsa-miR-1276,
hsa-miR-128-3p, hsa-miR-1285-3p, hsa-miR-129-2-3p, hsa-miR-129-5p, hsa-miR-1296-5p, hsa-miR-1297, hsa-miR-1301-3p, hsa-miR-1303, hsa-miR-130a-3p, hsa-miR-130b-3p, hsa-miR-130b-5p, hsa-miR-132-3p, hsa-miR-133a-3p, hsa-miR-133b, hsa-miR-134-5p, hsa-miR-135a-5p, hsa-miR-135b-5p, hsa-miR-136-5p, hsa-miR-137-3p, hsa-miR-138-5p, hsa-miR-139-3p, hsa-miR-139-5p, hsa-miR-140-3p, hsa-miR-140-5p, hsa-miR-141-3p,
hsa-miR-142-3p, hsa-miR-143-3p, hsa-miR-145-5p, hsa-miR-146a-5p, hsa-miR-146b-5p, hsa-miR-148a-3p, hsa-miR-148b-3p, hsa-miR-149-5p, hsa-miR-150-5p, hsa-miR-151a-3p, hsa-miR-151a-5p, hsa-miR-152-3p, hsa-miR-153-3p, hsa-miR-155-5p, hsa-miR-15a-5p, hsa-miR-15b-5p, hsa-miR-16-5p, hsa-miR-17-3p, hsa-miR-17-5p, hsa-miR-181a-2-3p, hsa-miR-181a-3p, hsa-miR-181a-5p, hsa-miR-181b-5p, hsa-miR-181c-5p, hsa-miR-181d-5p,
hsa-miR-182-3p, hsa-miR-182-5p, hsa-miR-183-5p, hsa-miR-184, hsa-miR-185-5p, hsa-miR-186-3p, hsa-miR-186-5p, hsa-miR-188-5p, hsa-miR-18a-3p, hsa-miR-18a-5p, hsa-miR-18b-5p, hsa-miR-1909-5p, hsa-miR-191-5p, hsa-miR-1914-3p, hsa-miR-1914-5p, hsa-miR-192-5p, hsa-miR-193a-3p, hsa-miR-193b-3p, hsa-miR-193b-5p, hsa-miR-194-5p, hsa-miR-195-5p, hsa-miR-196a-5p, hsa-miR-196b-5p, hsa-miR-197-3p, hsa-miR-198,
hsa-miR-199a-3p, hsa-miR-199a-5p, hsa-miR-199b-5p, hsa-miR-19a-3p, hsa-miR-19b-1-5p, hsa-miR-19b-3p, hsa-miR-200a-3p, hsa-miR-200b-3p, hsa-miR-200c-3p, hsa-miR-203a-3p, hsa-miR-204-5p, hsa-miR-205-5p, hsa-miR-206, hsa-miR-20a-3p, hsa-miR-20a-5p, hsa-miR-20b-5p, hsa-miR-21-5p, hsa-miR-210-3p, hsa-miR-2110, hsa-miR-212-3p, hsa-miR-214-3p, hsa-miR-215-5p, hsa-miR-216a-5p, hsa-miR-217-5p, hsa-miR-218-5p,
hsa-miR-22-3p, hsa-miR-22-5p, hsa-miR-221-3p, hsa-miR-221-5p, hsa-miR-222-3p, hsa-miR-223-3p, hsa-miR-224-5p, hsa-miR-23a-3p, hsa-miR-23b-3p, hsa-miR-23b-5p, hsa-miR-24-3p, hsa-miR-25-3p, hsa-miR-25-5p, hsa-miR-26a-5p, hsa-miR-26b-5p, hsa-miR-27a-3p, hsa-miR-27b-3p, hsa-miR-28-3p, hsa-miR-28-5p, hsa-miR-296-3p, hsa-miR-296-5p, hsa-miR-29a-3p, hsa-miR-29b-2-5p, hsa-miR-29b-3p, hsa-miR-29c-3p,
hsa-miR-301a-3p, hsa-miR-302a-3p, hsa-miR-302b-3p, hsa-miR-302b-5p, hsa-miR-302d-3p, hsa-miR-30a-3p, hsa-miR-30a-5p, hsa-miR-30b-3p, hsa-miR-30b-5p, hsa-miR-30c-1-3p, hsa-miR-30c-2-3p, hsa-miR-30c-5p, hsa-miR-30d-5p, hsa-miR-30e-3p, hsa-miR-30e-5p, hsa-mir-31, hsa-miR-31-3p, hsa-miR-31-5p, hsa-miR-3131, hsa-miR-3176, hsa-miR-32-5p, hsa-miR-3200-3p, hsa-miR-320a-3p, hsa-miR-320b, hsa-miR-320c,
hsa-miR-320d, hsa-miR-320e, hsa-miR-323a-3p, hsa-miR-324-3p, hsa-miR-324-5p, hsa-miR-326, hsa-miR-328-3p, hsa-miR-330-3p, hsa-miR-330-5p, hsa-miR-331-3p, hsa-miR-331-5p, hsa-miR-335-5p, hsa-miR-337-3p, hsa-miR-338-3p, hsa-miR-339-5p, hsa-miR-33a-5p, hsa-miR-33b-5p, hsa-miR-340-5p, hsa-miR-342-3p, hsa-miR-342-5p, hsa-miR-345-5p, hsa-miR-346, hsa-miR-34a-5p, hsa-miR-34b-3p, hsa-miR-34b-5p,
hsa-miR-34c-5p, hsa-miR-361-3p, hsa-miR-361-5p, hsa-miR-3620-3p, hsa-miR-363-3p, hsa-miR-365a-3p, hsa-miR-369-5p, hsa-miR-372-3p, hsa-miR-373-3p, hsa-miR-374a-5p, hsa-miR-374b-5p, hsa-miR-375-3p, hsa-miR-376a-3p, hsa-miR-376a-5p, hsa-miR-377-3p, hsa-miR-378a-3p, hsa-miR-378a-5p, hsa-miR-378c, hsa-miR-380-5p, hsa-miR-3929, hsa-miR-3943, hsa-miR-409-3p, hsa-miR-421, hsa-miR-422a, hsa-miR-423-3p,
hsa-miR-423-5p, hsa-miR-424-3p, hsa-miR-424-5p, hsa-miR-425-3p, hsa-miR-425-5p, hsa-miR-4286, hsa-miR-429, hsa-miR-4323, hsa-miR-433-3p, hsa-miR-449a, hsa-miR-449b-5p, hsa-miR-449c-5p, hsa-miR-450a-5p, hsa-miR-451a, hsa-miR-454-3p, hsa-miR-454-5p, hsa-miR-455-3p, hsa-miR-483-3p, hsa-miR-483-5p, hsa-miR-484, hsa-miR-485-5p, hsa-miR-497-5p, hsa-miR-498-5p, hsa-miR-499a-5p, hsa-miR-500a-5p,
hsa-miR-501-3p, hsa-miR-501-5p, hsa-miR-503-5p, hsa-miR-504-5p, hsa-miR-505-3p, hsa-miR-505-5p, hsa-miR-511-5p, hsa-miR-519c-3p, hsa-miR-519d-3p, hsa-miR-532-3p, hsa-miR-532-5p, hsa-miR-548a-3p, hsa-miR-548b-3p, hsa-miR-551b-3p, hsa-miR-559, hsa-miR-576-5p, hsa-miR-589-3p, hsa-miR-590-3p, hsa-miR-598-3p, hsa-miR-605-5p, hsa-miR-608, hsa-miR-612, hsa-miR-615-3p, hsa-miR-625-5p, hsa-miR-628-3p,
hsa-miR-628-5p, hsa-miR-642a-5p, hsa-miR-652-3p, hsa-miR-660-5p, hsa-miR-661, hsa-miR-663a, hsa-miR-664a-3p, hsa-miR-671-5p, hsa-miR-7-1-3p, hsa-miR-7-5p, hsa-miR-708-3p, hsa-miR-708-5p, hsa-miR-744-3p, hsa-miR-744-5p, hsa-miR-760, hsa-miR-766-3p, hsa-miR-769-3p, hsa-miR-769-5p, hsa-miR-874-3p, hsa-mir-877, hsa-miR-877-3p, hsa-miR-877-5p, hsa-miR-9-5p, hsa-miR-92a-1-5p, hsa-miR-92a-3p,
hsa-miR-92b-3p, hsa-miR-92b-5p, hsa-miR-93-3p, hsa-miR-93-5p, hsa-miR-935, hsa-miR-940, hsa-miR-941, hsa-miR-942-5p, hsa-miR-943, hsa-miR-96-5p, hsa-miR-98-5p, hsa-miR-99a-5p, hsa-miR-99b-3p, hsa-miR-99b-5p
